Cd164
Mus musculus, miEAA, miRTarBase mature

microRNAs (6):
- mmu-let-7b-5p
- mmu-miR-124-3p
- mmu-miR-17-5p
- mmu-miR-30e-5p
- mmu-miR-758-3p
- mmu-miR-7b-5p
